Organism: Mus musculus
Source: Gene Ontology annotations
Aspect: biological process
Evidence codes: IBA biological aspect of ancestor; IDA direct assay; IEA electronic annotation; ISO sequence orthology; ISS sequence or structural similarity

Genes annotated directly (14):
- Aph1a (aph1 homolog A, gamma secretase subunit): involved in, IEA; ISS; ISO
- Mmp7 (matrix metallopeptidase 7): acts upstream of or within, ISO
- Sppl2b (signal peptide peptidase like 2B): involved in, ISS; IEA; ISO
- Aph1b (aph1 homolog B, gamma secretase subunit): involved in, ISS
- Mbtps1 (membrane-bound transcription factor peptidase, site 1): involved in, IDA PMID:16417584
- Rhbdd1 (rhomboid domain containing 1): involved in, IDA PMID:22795130
- Mbtps2 (membrane-bound transcription factor peptidase, site 2): involved in, IBA; ISO
- Psen1 (presenilin 1): involved in, ISO
- Sppl2a (signal peptide peptidase like 2A): involved in, ISS; IEA; ISO
- Psenen (presenilin enhancer gamma secretase subunit): involved in, IEA; ISS; ISO
- Adam9 (ADAM metallopeptidase domain 9): acts upstream of or within, ISO
- Ncstn (nicastrin): involved in, IEA; ISS; ISO
- Tgfb1 (transforming growth factor, beta 1): involved in, ISS; IEA; ISO
- Sppl2c (signal peptide peptidase 2C): involved in, IDA PMID:30733281

Shown not to apply (1):
- Sppl2c : involved in, ISS

Complexes and other annotated entities (3):
- Gamma-secretase complex, Aph1b-Psen1 variant: involved in, ISS
- Gamma-secretase complex, Aph1b-Psen2 variant: involved in, ISS
- Gamma-secretase complex, Aph1a-Psen2 variant: involved in, ISS

Further genes annotated to more specific terms (1):
Psen2

GO term: membrane protein intracellular domain proteolysis
The proteolytic cleavage of a transmembrane protein leading to the release of an intracellular domain.
Identifier: GO:0031293
Parent terms: is a membrane protein proteolysis
Child terms with annotated genes: Notch receptor processing, ligand-dependent (1)
